# PPP1R13B-DT (PPP1R13B divergent transcript)

Organism: Homo sapiens
Source: LncTarD

Negatively regulated targets (1):
- HIF1A (hypoxia inducible factor 1 subunit alpha): Colon cancer, translation, angiogenesis(-);tumor growth(-); PMID 31700144
